Transcription factor: REL (REL proto-oncogene, NF-kB subunit) (part 3 of 3)
Species: Homo sapiens
Database: TFLink, small- and large-scale evidence

Targets, continued:
CPA2, GOLGA1, SACK1G, POU6F1, PDCD4, CPSF3, RBKS, ATP6V1G1, SNAP47, UBAC1, TYK2, MCM2, SEPTIN11, SOCS1, TNFRSF12A, ROCK1, ARHGAP24, PIGF, POU2AF1, AP1S2, THRAP3, HMBS, TGFBR3, MGAT5, DCUN1D5,
TJP2, OTUD1, THEMIS2, L3MBTL3, ZNF655, UTP23, KIF20B, ATP6V0E2, GFM1, AURKAIP1, MAP1LC3B, NEO1, MSH3, ARHGEF1, PXT1, NOTCH2, CNIH3, MINDY2, RAB3GAP2, RAP2C, SLC25A32, ZFAND6, ARHGAP15, DESI2, VCF1,
LATS1, COPG1, SNAP29, S100A4, ACAD9, MRPS31, HNRNPD, SEC31A, ANKS3, EEFSEC, BRCA1, SLC39A6, MSC, GEM, PPIL2, PFKFB3, DDOST, CCDC77, EIF1B, LCOR, TRIM27, SAT2, ZNF566, MIF4GD, GPAM,
LRP2BP, ATAD3A, NUP62, SSNA1, UBE3C, ARIH2, CTDP1, LPGAT1, PDZD2, ZNF517, ARF1, RPL22L1, ARGLU1, CHCT1, NEU1, IPO7, NCEH1, AZIN2, MPI, ENO2, AP5S1, IGHJ6, PDE8A, GSS, ZNF333,
STAT6, ARMCX5, SUPT6H, FANCE, SDR42E1, ANKRD13C, NAA20, NECTIN2, UBIAD1, MYO1G, JUP, THAP8, USB1, WRNIP1, ERF, NUBP2, APBB3, MPPE1, LIME1, FANCG, NUP133, SYMPK, PMAIP1, ZNF20, CDC34,
MCCC1, YWHAQ, AVL9, ANKRD12, TMOD1, CSTPP1, GFPT1, PRSS16, RTL8C, P2RX4, CORO1C, BKGD, ATP5F1E, ANO6, TMEM70, DOC2B, WDR11, ANKHD1-EIF4EBP3, OSBPL7, RNF19B, WDTC1, HIGD1A, FBXO25, RBL2, NDRG3,
ZNF253, DIS3, PGD, HSD17B10, PLPP1, CCND3, PPAT, INTS9, SMURF1, POLM, KLHL12, MRI1, RAD17, SOD1, VPS29, CHMP4C, ENTPD4, FPGT, CUTC, SLC38A10, TRAPPC11, PCNX4, OSM, PDK1, PRDM10,
ERAL1, TOP1, HLA-B, ARHGEF2, ADD2, HMSD, CHD3, ZBTB14, WDR24, DMPK, NELFCD, PPP2R5A, PRXL2C, RPS13, CPAMD8, OSBPL2, PDXDC1, MST1R, MCM5, IRAK4, TMBIM1, PARL, CASP4, CPSF7, ADD3,
MAP2K4, ZNF506, NDOR1, PIAS3, PEA15, TOMM70, HNRNPA0, PWWP3A, NEK11, PPP1R2, CHAC1, RPL26, ATP7B, FOXO3, PIK3C2A, PRR5, STPG1, SLC20A2, MAD1L1, CIB1, FPGS, WDR37, COPA, NBPF19, MAX,
SSBP1, ZBTB24, AP3B1, PIF1, SEC24A, DOK4, NAPG, HERPUD1, LYST, UTP20, CDCA7L, PLEKHO1, LRP5L, ZSCAN16, HMG20B, GPNMB, HSPBAP1, RUMY1, CCDC102A, STK32C, ASAH1, PDE6D, COMMD9, GNPTAB, NRARP,
NATD1, NCBP2, ST7, OAF, NOL4L, UBE3A, AP1B1, ZNF775, SLFN11, HBEGF, ERLN, SDF2L1, ABHD2, PIGC, EMC7, THBS4, GTPBP8, COX14, PLD2, HSPA4L, STIL, TLCD3B, SALL2, MAPKAP1, PDK2,
CEMP1, PRKCE, ZBED6, MYH10, CASTOR3P, DNAL1, KLF11, TRABD2A, DNAJC25-GNG10, KIFC1, APBB1, RBM4, FLAD1, GTF3C2, RNF10, UBXN11, MED13, TMED5, ORAI3, SAG, RAB4B, DOCK8, WDR45B, LMAN2, RYBP,
LONRF1, RBM19, AKAP17A, TPCN1, CKS1B, HTR5A, TMA16, FHIT, RNF139, TAF4, HIRA, ETFA, C3orf38, KHDRBS1, GALNT18, RPS19BP1, PTCD1, SNRNP48, CAAP1, KLHL27, TSLIG2, B9D2, GOLGA2, FTO, CEP89,
VCL, FAM219B, RELB, ATP5MJ, NUFIP2, SFT2D3, SPECC1, TAF13, PTGES2, NHERF1, PYCR2, DEPDC5, SPEG, SMAD2, AAR2, FAM204A, TSC1, ZNF669, ST3GAL2, KRTCAP2, DDIT3, CDK19, JSRP1, GSK3B, METTL5,
TFR2, INSIG1, SKIDA1, LIPT1, IDNK, HNRNPK, KMT5A, ZNF180, RAD21, SELPLG, CXCL2, METTL25, ITFG2, MUS81, DPH3, NKIRAS1, C1orf174, HYAL3, KIF3B, RTN4IP1, DAXX, PTPRA, GARRE1, KCTD20, ZNF473,
EXOC1, TBCD, PICALM, EPS8L2, ARMC1, TRAF6, FOXP3, VRK3, CYP27A1, LCA5L, HAPSTR1, IDH3G, APEH, TNFRSF18, PPP1R12A, KAT6B, RPL36A, RCOR3, DDX6, USP1, NCOA7, ZC3H12A, DHRS7, SENP2, CSNK1G2,
CPSF2, ANKRD13A, MROH8, ATAD2B, PRKAA1, CNOT4, ALAD, ENTPD1, RPAP3, GFI1B, COCH, POF1B, ITPKA, LMBR1, USHBP1, EMILIN2, TPGS1, ALAS1, BCL2L14, PKNOX1, PTPN1, CA11, SLF1, ACER2, ANKRD36,
CCDC88C, THOC1, CDH13, BCAR3, PDS5A, CYP2R1, ST3GAL4, MARS2, RBM33, CRACD, PIK3R1, ARMC6, KRR1, IL2RB, SEC14L5, MKS1, ARAP1, TMEM45A, ZNF26, HBS1L, STOM, MED1, IFT172, SH2B1, FOXN3,
FOSL1, MISFA, EXOG, YWHAG, ERMP1, SBK1, TBX6, FAM13B, TXNDC9, HOXC6, SLC29A1, ZNF281, TPM3, MFNG, PIK3R4, C9orf78, SSX2IP, DPCD, RAD51AP1, LIN7C, RARS1, R3HDM2, BFAR, THUMPD3, LNX2,
ZSCAN21, TBC1D2B, ANKLE1, SNAI1, COL13A1, DHX38, KIF1C, KLHDC4, PTHLH, TMX2, CIITA, RNF122, QTGAL, CTSZ, TMEM9, VIPAS39, COA5, WIPI2, WDR26, CPLANE2, MAP3K12, B9D1, NCOA3, RBMXL1, PRELID2,
TECPR2, SWAP70, RMC1, PAX8, PPP1R12C, GALNS, SLU7, TBL1X, EIF4E2, ZNF788P, SRPK2, STX11, KDM8, ANKHD1, UTP6, EIF5B, SSR1, TRAPPC10, DTWD2, PDCD2, CCNF, GRAMD2A, TNFRSF10C, FIZ1, MYO9B,
PIGK, PCNP, KIF20A, CHD8, HNRNPDL, KCNMB4, ZNF177, CLN8, SMPDL3B, VEGFA, TRIM31, PMM2, IGSF8, PHLPP1, TRIM13, WDR82, ASMTL, CFAP57, DXO, RIC1, GALNT10, MCM3AP, PSMD4, FAM81A, PPP1R3G,
OAZ3, CCNA2, TESC, BCL6B, EXD1, HPS3, SVIP, CHMP1A, SDHC, CPNE8, REX1BD, CRTC1, VIM, CCDC13, CEP70, CCDC9, ITIH1, SEMA3B, IMPDH1, GMPR2, DSCC1, MESD, ALG1, TMCO1, CYB561,
MTRF1, CCL5, MCPH1, TCF3, ZBED3, TMCC1, USF3, GGA3, NEK4, TRAPPC14, U2SURP, C12orf76, VPS50, HAGH, CSF2RB, OSTF1, TBP, CTSA, TMEM91, CD83, FAM227B, LSR, ATOSA, NXPE3, VAMP8,
RETSAT, MAPK8, DAGLB, MAGI1, DAP, UBE2L3, STK4, MAP3K11, AMIGO3, TPRA1, SRI, CALCOCO2, SDHA, FAAP24, WDR20, PABPC4, SLCO5A1, GGCX, FRMD5, KLHL23, CMIP, PCYT1A, IP6K1, EXT2, C19orf53,
CTH, PACC1, DYRK1B, IFT80, AIP, PNRC1, ACOX3, CNPY4, ZNF606, MIEN1, ING4, TOPBP1, ZNF557, POLE2, JAG1, ZSWIM3, STX18, HSPA8, AKIP1, SMDT1, NDUFAF3, DUS1L, TIRAP, ARHGAP44, GTPBP4,
SH2D5, TASOR2, CEP43, E2F7, DDX27, ZNF546, PLK1, STAG2, SLC35A4, ATP5IF1, POLR2J, SLC7A7, TRIM39, CKS2, ZBTB26, TRIP10, H2AC7, RIPOR1, BCAT1, DNAJC25, KAT8, MFN1, CYFIP2, LRSAM1, BTRC,
MEF2A, RASA2, ANKRD39, GOLIM4, TSPAN12, KPTN, DCAF8, SRP54, BIRC2, NAIF1, ZNF254, CCDC127, INTS4, FBXL12, AGFG1, ZNF48, PGBD1, SUOX, SMARCC2, ING2, RAB6A, SPIN1, SPIDR, EMSY, CCSER2,
TTF2, TES, TRIM54, ARL6IP6, MAPK10, PLRG1, ZDHHC8, SSH2, MTF2, RANGRF, PARP10, GNAI3, NLE1, MARK3, BLTP1, BAZ1A, SUMO3, UTS2B, PYCR1, CHKB-CPT1B, KHSRP, GCHFR, KDM2B, TIMMDC1, AKTIP,
H2AX, DAP3, PLCB1, FBXO15, GSDMB, DRC9, PDLIM4, SACS, TUBB4B, TFB1M, GCAT, CEP68, CCT3, SLC25A36, C19orf25, VPS13C, CIDEC, SLC4A8, SPRED1, STAG1, PAPSS1, FHIP1B, UBE2A, SND1, GYS1,
LRRC8A, SOX6, NCOA4, MID1IP1, NSUN6, MBOAT1, ORC4, IREB2, RRAGB, ATXN3, VPS28, ADGRE5, COX5A, TRAM1, GPHRA, SLC15A4, NKAIN4, ATP5PF, TNFSF14, SLC38A2, HDAC5, MSL2, PPP6R1, UNG, ARFGEF2,
ZC3H15, ZRSR2, SUMO2, ZFPM1, ACVR1, TRIM28, RPS8, SEPTIN9, PPP1R10, FAAP20, RAB28, XKR6, C22orf23, ABCF2, GOT2, NDUFA9, F3, ABHD14A-ACY1, HNRNPA3, HDAC1, BCAT2, EPM2A, ANKRD13D, CSF2, GNA15,
TSC22D4, KANSL3, PKD2, WDR47, ALG13, CLK2, OSBPL11, ASNSD1, IDH2, NOP9, STRBP, MASP2, SHISA8, L2HGDH, RB1, SLC3A2, NELFA, TPBG, CCDC82, GAPDH, ZNF543, RPN2, AKAP3, GNL3, YWHAE,
TIPRL, PFN4, NR1H2, PSD4, AGTPBP1, ZNF391, TRMT112, CSF1, MGAT3, IWS1, METTL26, CXXC1, TRMT6, UQCRQ, TBC1D12, RBBP9, MOK, BAK1, DDX49, TMEM121, IMP4, SHKBP1, KLHL20, TMEM258, TGIF2-RAB5IF,
CPS1, TNIP1, ZNF175, KLKB1, GSK3A, PHF7, ATP2C1, LRRC40, VKORC1, JMJD8, MIMS1, ATRN, GPCPD1, SNX14, ZNF605, VMA22, TMED7, NSMCE2, RNF41, PLOD3, SNX11, ARMH3, TRIQK, ADORA2A, TBC1D7,
PSME1, NOD1, ZFYVE19, CFAP20DC, SNRPC, DTD2, MAP2K2, TRAF3IP2, ZNF630, BCL2L1, RNF170, LSM2, ATP6V1E1, ZNF641, BOLA3, PPP2R1B, SUGP1, SAMM50, NCOA6, SH3BP5L, HYCC1, UBA6, FAM110A, RPL41, PIGP,
SIPA1, DCBLD2, NUDCD1, ATP2A3, RPS3A, MNX1, AUTS2, MAST3, TGFB1, GPR3, MITD1, APBA3, PTTG1IP, RPL37, PLEKHM3, MFAP3L, VAMP2, RNF6, ZNF691, RCE1, FN3KRP, ANXA11, TIAM1, SLC25A17, MYL12A,
CCDC47, CTPS2, MYLIP, STK17B, UROD, FRAT2, TMEM62, ACVR1B, PPP1R3D, EXOC5, RAD9B, NUBPL, DOT1L, DNAJC19, EDRF1, STRN3, HSPA2, ZSCAN2, CWF19L2, UBAP2, MMP24OS, SCAF11, RWDD3, EIF2AK4, TOM1,
DUSP2, SNRNP200, SNUPN, JADE2, TMEM94, GARIN5A, ZBTB3, FAM171A2, LUC7L, SLC30A4, CASTOR1, MAF1, LBHD1, ZC3H12C, SS18, RIPK3, ASF1A, CCNL1, HECW2, TRIB3, FMN1, TRDMT1, FANCD2, C11orf68, DHX37,
SYNRG, SPG7, HACL2, POC1B, FKBP4, RHEBL1, LRP4, MRPS18C, POLR2F, ANKRD40, ZSWIM1, STRADA, CCT6A, DNAJC10, ASL, PIM2, GAS2, AK2, QTRT2, ZSCAN20, RHCE, MKRN1, BSDC1, PRIM2, FAM161A,
NSD3, EEF2KMT, PSAT1, CHMP3, MTFP1, COX20, C16orf54, SIRT1, PJA1, OTUD5, FKBP8, XRCC5, PPARA, GRK6, H2AC12, EIF2B3, WDFY2, FMC1, ZNF789, MYCBP2, CYB5A, RWDD4, DENND4B, PCBD2, CD70,
PFAS, YBX1, TP53I11, PDLIM5, GCH1, PTGES3L, YPEL2, ARPC5, GLG1, EPS8, FUNDC2, MACC1, TP53BP2, VPS35, PANK3, CDV3, ZBTB6, GRAMD1A, CTR9, NKAPD1, EHBP1, SLFN12, PIPOX, WDR27, MRPS10,
GANC, ZCWPW1, PALD1, WDR4, PPP1R16B, ECI2, EIF2AK1, ZNF165, NAA60, THOC6, TXNDC17, TTC8, CAMK1D, CSAD, TOR4A, ZNF234, RET, MREG, KIZ, STARD4, BST2, FOXA3, ALDOA, DDX55, TTC39C,
SPATA17, SCP2, CSRP2, AK9, HPS5, BRMS1, TMEM39A, ZNF491, RBM15B, PNPT1, SELENOO, CBLN3, ORC5, INTS10, DDX46, TMEM35B, PILRA, PCGF1, ESCO1, STAM, PPIE, AKAP13, KDM3B, GLCCI1, TMEM167B,
CSHL1, ZNF8, STAP2, TRPC4AP, ECT2, LSM10, PGBD2, PINX1, EIF2A, FAM187A, H1-10, SDF4, SP7, CDC27, GAK, APTX, ZNF787, ZNF512, STAU1, PSRC1, FRRS1, HIVEP1, FAH, CAPN10, ST7L,
CYBC1, HMBOX1, CHMP7, CFAP299, SIL1, SLC38A1, ASCC1, ANGEL2, ARPC4-TTLL3, SLC52A2, ACAD11, ITFG1, TANK, LINC02898, SPON2, TTC21B, NUDT16, DHX9, SLFN12L, PRR19, BTN3A1, TMF1, WDR75, HACD3, SCAMP5,
ETV3, CFAP298-TCP10L, TCAIM, NHLRC4, CCNT2, PIK3IP1, AOPEP, GON7, ARHGAP5, PRKCI, LIN9, TMEM65, THAP7, TEX261, VAPB, ARF3, ARHGEF9, XRN1, LAPTM4B, IL10, DTWD1, SNX30, PPCDC, NR1D2, CLIP2,
NT5DC2, GPANK1, WRN, SLBP, DRAP1, IFI35, E2F5, TNS3, PAFAH2, ATOSB, OCIAD1, RPL35, JUNB, EMC1, TMEM41B, CACUL1, ABHD18, ASB7, DLST, MS4A7, ZNF286A, TMEM134, METTL22, SPTB, TM2D3,
VSIG10L, DEPDC1, YARS2, PPP3CA, MR1, TRMT1L, MPDU1, GABPB1, SYNJ2BP-COX16, PIDD1, CHIC2, MICOS10-NBL1, TM7SF2, NAV1, PLCG1, MPZL1, PDP2, TMT1A, SLC25A23, VPS25, ZNF554, SMPD2, POU2F1, BCL10, INIP,
SLC30A6, HSPA1L, RASSF7, REL, BTAF1, ARIH2OS, TRAPPC2L, DLX2, RAD54L, PIK3CA, CACNB3, KLHL6, ADAMTS7, HM13, RUFY2, CCNE2, TUBB2A, ZNF839, FBXL4, TNFRSF13B, TXN, UNC119, CHEK1, UPP2, ZNF432,
KIF14, PPAN, RAP2B, MYCBP, PSMD12, CSTB, KIF18B, DDB2, RASD1, ALKBH5, C1D, HCLS1, SLC19A2, NT5M, MICB, PIGQ, ZNF714, SRRM5, NFKBIB, EGFR, VAPA, MARCHF10, ATP2B1, DGAT1, HSF2BP,
ZNF77, ZFYVE16, NBPF14, CDK18, PIK3C2B, SERPINB8, GART, KCNAB1, ENDOD1, CCDC71, ADGRV1, AKT2, FAM222A, ARHGAP9, RPS10-NUDT3, F12, ISG20, ZNF354B, DUSP4, ATM, SYVN1, COMMD5, MTHFD2L, RELCH, MUTYH,
MYO5A, REXO2, SPPL2B, RBM17, EAPP, SLC2A3, NMD3, TPCN2, RHOA, PGAP3, ATXN2, H2BC13, MYADML2, FCF1, TMEM120A, TYW3, HACD4, NEK1, OBI1, RFFL, ANKRD52, PGK1, ZNF335, ZNF638, SLMAP,
GPI, DDX52, CCDC125, BICRAL, WHR1, TXNL4A, MED8, DECR2, MCM8, ABHD16A, ITGB3, CHLSN, TP53I3, PABPC1L, ENGASE, TNIP2, MEI1, MRPL9, KDM6A, SRP19, UPK3BL1, COQ6, HORMAD2, CPSF6, LHB,
C3orf18, PRR29, HECTD4, PPHLN1, MARCKSL1, KCTD1, SEMA4B, EXO1, PEX5, LIG1, APEX1, ATF4, PPP2R1A, DTD1, ATP6V0E1, LRP1, LSM14A, WASHC5, CALR3, SNAPC2, SRFBP1, TSPAN31, PUSL1, ZCCHC8, RBL1,
PBDC1, RPS7, CYB5R5, ABCB6, TACSTD2, DYRK4, CEP83, ENTPD7, TBC1D10B, PPP4R2, SNIP1, DTNB, GPR19, TNNI3K, HAX1, GK, TTLL3, ZNF441, ISOC2, USP39, ZNF652, DCAF6, DIMT1, TMEM183A, LRRC37B,
PCNX1, TP53INP1, KLF15, NAA30, MRPL1, CEACAM1, PGM2, ANXA2R, CNR2, DOK2, RAB33B, SMIM15, TADA3, RING1, RPL9, MIS18BP1, PGM3, DNAJB1, RPS11, NUCKS1, TMEM254, TEX19, ALDH4A1, ACTB, HERPUD2,
SPTLC2, ELL2, TSNAX, HDHD3, FKTN, EPHB3, DNAJC17, TWSG1, C5orf24, TTC17, LDB1, SETD2, FCRLA, CNNM2, BLK, JPH4, IL12B, NR6A1, LAT, GGACT, POLK, RNF167, SFPQ, USP10, ATP6V1A,
ITGA7, IMPA2, MTO1, WDR41, MBD6, APMAP, KIF1B, PAXX, APOBEC3B, PICK1, ATP6V0A1, STMP1, ZFP36, SLC27A3, PEPD, GORASP1, LARP1, ASXL2, CYP51A1, CUL9, DNASE1L3, URM1, NLRX1, CAPRIN1, REEP3,
KANSL1, NBPF1, KREMEN2, TOMM22, SCFD2, UBE3B, ZC3H7B, QSOX2, NPLOC4, ALG2, PEBP4, PLPBP, MRPL15, ATRX, UNC93B1, PYGO2, ATP6AP2, URGCP, SYNJ2BP, STOX1, DDX18, GGA2, IGF2BP3, MRPS27, TRIP11,
H2AZ2, ZNF585B, CSTF2T, NXT2, BLOC1S6, ZNF594, MRPL33, RCBTB1, RPS6, LRRC28, PSMD5, RHOG, ZNF862, WDR5, TAF1D, AMPD3, SEC11C, NFKBIZ, TMEM39B, RPP30, NIPBL, VPS33A, DYRK1A, CCDC97, MRPL16,
ZNF671, ABL1, SERTAD3, RPS27A, MICOS13, MUCL1, SINHCAF, DPY30, PTPN6, TEC, ARL2BP, EFNA3, NIT2, SARAF, ARMC7, JMY, CAPNS1, RPLP2, C6orf62, DYNLRB1, KATNAL1, CCDC14, POLR2K, CWF19L1, RHOBTB3,
FNIP2, PRRG2, C8orf88, ANAPC16, OSGIN1, DMD, PRR5-ARHGAP8, MPND, ZNF326, ATIC, MDC1, NUP50, DUT, ERMAP, ITGB3BP, CCDC159, RCCD1, RILPL2, SLC44A1, PRMT9, TIGD1, LRRC59, CRAMP1, RRBP1, KIAA0232,
PGS1, SLC26A2, GATM, LRIG3, KDM6B, TAF4B, YWHAZ, ZNF202, STK16, OGDHL, PHAX, JPT2, ZNF611, SNRPG, CIRBP, HEMK2, SPG21, SRGAP2, ZNF672, RNF216, CTDSP1, SLC7A6OS, UIMC1, IKBKB, ALG3,
SPECC1L, PNPO, PLEKHF1, KLHL22, COL1A1, MAP2K1, PIGT, EEF2, SNRPA, MORN5, CHD2, CHD1, COX19, ANKRD11, STRADB, RHOT1, ATXN1L, BNIP2, KPNA5, PLEKHA2, NECAP1, IVNS1ABP, THEM6, PCSK7, RNPC3,
C5orf63, RSBN1L, YBX3, CDC42SE2, CTU2, CREBZF, ZDHHC7, CCDC25, TOB2, COX5B, JPT1, NRL, GALT, CDK7, SUGT1, SELENOS, EIF4B, ABHD13, MTIF2, NFKBIE, ZDHHC20, SCLT1, TTBK1, ZNF587B, TBCK,
PCMTD1, EEIG2, TRAPPC12, RIOX1, SCAMP2, ASXL1, LTBP3, GEMIN5, TAF15, C7orf25, NDUFAF5, KDM5B, SREBF2, ZNF610, MXD1, FNIP1, STT3B, TTLL5, TARBP2, LZTS2, TLK2, TFPT, N4BP3, RCC2, NARS2,
NFX1, MRPS17, PEDS1, AP3M2, MRM3, RNF144A, TAMM41, PER3, UBXN2A, MBD4, RABGAP1L, UPP1, PTP4A3, PPM1L, GNL1, ARHGAP21, HAUS7, OGFOD1, ACO1, CMPK1, TRAF7, SLFN13, ATP6V1F, FUT4, PARP1,
PSMC3, C2CD4A, SH3BGRL, PRPSAP2, PIGG, FYB1, EIF2AK2, TXNL4B, KCNC4, BAP1, SMARCD1, MMUT, CYB5D2, PPP3R1, DONSON, ATG4D, BCL9L, SAMD9, MFF, IPO4, LSS, LMLN, MRTFB, TOR1AIP1, DLG2,
AURKA, DCTN6, CIB2, PI4KA, FAM174A, CWC22, FAM32A, EXOC8, TRGV5, LIN37, NUCB2, DDX1, PLEKHH3, ANKLE2, SLC10A7, STARD3, MAPK7, C1RL, IKZF1, CDC37L1, BMP1, DYNLT1, MOGS, WDR25, ARMH4,
ZNF580, FARS2, MDH2, RNF220, USP16, FMO5, DPH1, ABITRAM, MMS22L, ZBTB1, BANK1, ARPC4, RIMOC1, FBXL19, RPS20, PRXL2B, PPME1, FGR, CDCA3, KDM3A, FAM217B, TRAK1, ZNF524, NPC2, POMGNT1,
H1-2, GLI1, SRSF10, TMBIM4, STEAP3, BRF2, DFFA, CBFB, RAC2, CDKN2C, NOP53, RNPEP, ERG28, SLC12A4, SLC16A3, ACOT8, HYAL2, GORAB, KLC2, RBM47, APOL3, CHERP, UBFD1, RHOQ, RPL35A,
CASKIN2, NPHP1, TDP2, LZTR1, PAQR8, CLIC6, TNPO1, DHCR24, UQCC2, THOC2, SNX5, ZCWPW2, OSBP2, SIRAL1, SYCP2L, BRAP, CAB39, ARHGAP45, TPT1, SLC24A1, IER5L, MIB2, CDKN1A, NFE2L3, APH1B,
ALKBH7, ZZEF1, SMARCA2, PUS7L, PDF, IFI27L1, BRSK1, TEX2, ZNF675, EIF5, MPV17, LRRC8C, LRRC42, ACOT11, CUEDC1, G3BP1, RNH1, SNRPD2, ZNF878, TIMM8A, CXCR5, RPL17, SKP1, APIP, LPIN2,
SMAD3, SNRPN, RANBP1, TST, EPB41L4B, BTG3, H2AC4, UFSP1, CCDC171, STARD5, SLC35B2, COG4, EXOSC6, CBX5, UHRF2, LARP4B, EGR2, PPIL4, HEATR1, NUCLEOLIN, LAGE3, ZNF784, TMEM179B, H2BC5, KIAA0319L,
NUMBL, ELP1, VPS51, ATG5, GSKIP, MXD4, SCD, SLC4A2, C1orf56, PDCD5, ATP5PB, LYPD3, NFRKB, BAHD1, STRIP2, MRPL11, PPP6R2, STIM1, HDAC7, COPS4, GFI1, SNAP23, TCP11L2, UBE2V1, HADHB,
SP1, DYNLT2B, GUF1, GRPEL2, GNA13, UBA5, MELTF, PAH, RRS1, GPR180, HSPA1A, HOXB7, EIF4EBP2, POGLUT2, STAMBP, NCBP1, ZNF251, YAE1, VGF, UHRF1, IFT22, PRMT3, ELP2, GPR35, HIP1,
MAP2K7, CNGA4, CXXC4, DUSP7, GOLGA4, PRMT7, PSMB6, PREB, NAGPA, ANKRD16, FABP5, CLDN14, TIPARP, MGA, ELP5, SLC11A2, ID3, PPP1R8, TSGA10, CCDC18, PPP1R7, RO60, GLB1, NHLRC3, PSMD8,
TPM2, ABHD6, GAS2L3, TIGD6, AKAP19, SLC30A1, CITED2, GDF5, GOSR2, TTC1, FEN1, UFM1, PFDN4, PTPN21, THOC3, IPMK, CENPO, FGF9, ARHGAP12, IL4I1, NUDT19, UBE2Q1, CCDC87, TRIM45, ERO1B,
SPEN, TXNDC5, PMF1, ZMAT3, ZNF813, KAT5, COX18, DTX3L, SPACA6, RREB1, ZNF746, CCDC42, PLA2G12A, ACADM, GABARAP, RABGGTA, RAB11A, EFCAB14, TRAJ32, NSUN4, ACSL3, IFI16, AASS, COMMD6, SCNM1,
LFNG, SLC9A9, CSF3R, ANO10, DNASE2, NPC1, OPTN, RHEB, NXF1, SSRP1, ELOA, DGKG, ATG4C, ARL8A, NSMF, TMEM214, FAAH2, PARN, USP21, MYL5, HLA-F, BCL2L13, TMX3, LYPLA1, LPAR5,
EPS15, CHUK, NEMP1, RCN2, RNF138, DHX58, TENT5A, SNW1, AKR1B15, SMURF2, XRCC4, MRPL30, EIF5A, DEPTOR, VPS11, RBMX2, MLH3, KLHDC10, ZNF444, NOCT, IQCB1, MIX23, WDHD1, ZNF609, MZT1,
ZFTRAF1, WTAP, GLT8D1, KATNAL2, TSACC, NME7, POLRMT, KANTR, MAP3K9, NIPSNAP3B, COX15, LRRC41, XPNPEP1, LYRM7, GABARAPL1, PEX19, ABCD3, GNLY, SLC35A1, METTL9, NDUFS7, LRRC56, NUP210, VPS37D, F2R,
AMN1, GOSR1, H2AC6, HYI, ATF5, ODAD4, NUDT4, KMO, MAP7D1, CGAS, CYP4V2, FOSB, RNF135, KCNAB2, RESF1, CMKLR1, CYLD, PTK2B, LAMTOR1, NDUFAF7, RBM28, ULK3, DGKA, NOTCH1, CDC45,
NUDT16L1, TDP1, TRIM11, PTGS2, ZNHIT3, SF3A3, GPC1, CDC42SE1, DDX24, TLR6, SNRNP70, NSD1, OASL, CABLES2, NISCH, HCFC2, ZWINT, SEC16A, PTCD3, RABGGTB, PTPRE, HSD17B11, EHHADH, KRIT1, PRMT2IP,
FBXL8, WDR1, FAM111A, ANKRD36C, PAK4, MIS18A, GHRL, NEK8, C9orf43, RABEP2, MORF4L1, SFMBT1, RBPJL, CNOT12, CEBPZOS, GTPBP3, ZMIZ1, NPW, GTF2A1, NFKB2, UBB, PLXNB2, CBFA2T3, CYBRD1, TCEAL8,
TRAJ12, GLTP, GLYR1, TTLL1, IFNG, SLC39A1, NBPF12, KCTD11, RFWD3, ACSL5, KLHDC3, SPAST, ADISSP, SHMT2, CCNY, ADIPOR2, HAUS4, C19orf48P, CREB5, PRR13, USP19, POC5, CCDC24, PTGES, C21orf58,
DGKZ, ST3GAL3, CSTF1, ZNF507, ESR2, ZNF500, TOMM20, DIP2B, POLD3, DYNLRB2, DDX31, POLDIP3, ADAMTSL5, SDCBP, MCUR1, KBTBD6, EDF1, POLR2H, CYBA, KRABD3, PRH1, PPP4C, TRAIP, ZPBP2, FLYWCH1,
PNKP, TNFRSF14, PPIA, IPO5, ATP6V1H, SGO2, UBE4B, PPT2, WDFY3, ELMOD3, PGAP2, TAPBPL, TERF2IP, FARSA, CASP8, NOB1, MTMR9, GLIS3, JTB, TPI1, RPL8, RPUSD3, LYSMD3, TIGAR, ATF7IP,
ZNF317, DDX3X, VRK1, ARPC1A, MRPL13, JRK, ZBTB34, SELENOW, TERF2, RBBP4, OGFOD2, YIPF1, LRR1, DENND11, NIF3L1, MEF2B, ADAT3, NFS1, OMA1, TMEM102, KIF3A, MAN1B1, TBC1D5, AP1S3, TMEM266,
FAS, GGT1, EPS15L1, SYS1-DBNDD2, BABAM1, H2BC26, EMC3, GFM2, RPL39L, CDON, HASPIN, MYL6, E2F2, SLC16A9, INO80C, MCM7, CFLAR, TXNIP, COA7, RRP1B, ITGB1BP1, ABCF1, PRICKLE4, GTF2H5, CCNG1,
WAC, SAAL1, H2AZ1, C1QBP, DAB1, TMSB4X, SPOUT1, FKBP2, TMEM63B, MOB4, PRDX3, VAMP1, PAN3, OSGEPL1, KLRG1, CDPF1, MEF2C, THEM4, NOP14, TSEN34, NQO1, CENPT, TNFSF9, TPRG1L, GEN1,
FAM133B, ARHGAP25, ZFP1, R3HCC1L, SGTA, SMG9, CCDC61, FAM53A, AKT1S1, KCTD7, TMEM231, COXFA4, ZCCHC7, DHRS13, PRKD3, DNAAF19, SUPV3L1, TUBA4A, STK36, ZNF888, TFPI2, ACSS1, TRIM32, FTH1, THAP2,
PURB, SAMD8, MTHFD1L, CRY2, UBP1, ZFAND3, SPATA13, ATP1B3, GTF3C3, PRLR, HSPH1, SHQ1, ZBTB45, SFXN3, ABHD11, MTA3, RGS3, NAT10, CD74, ABCC5, IRGQ, MRPL27, GPATCH8, RBM39, GRAMD2B,
TXLNG, ZNF747, ADA2, SF3B4, KPNA4, CDC25B, DERL2, COG8, DCP2, HSBP1, HHAT, SOWAHC, CLPTM1, SF3B6, DEXI, SCUBE1, CCDC88B, EME1, DLEU1, TUBGCP5, UBALD2, TMEM74, RFT1, C6orf120, FXYD2,
ANKZF1, FAR1, SNX20, NLRP1, GTF3C4, DCTN3, SUV39H1, SOS1, MIPEP, POR, ANXA6, BTBD7, RAPGEF5, PIWIL4, AGPAT5, CD68, MITF, HSPB1, ATP8A1, ABHD5, GATC, ZMPSTE24, SLC4A11, DPH5, RGS10,
DDR2, ERC2, KCTD5, SLC39A14, VARS1, MAK, TMEM106C, KARS1, GNL3L, GOLGA5, KRTDAP, COPZ1, RBM12, C11orf24, BECN1, ARMCX2, LRRC58, HMG20A, TREX2, FAM218A, PMEPA1, PHKG2, RELL1, ARHGEF3, SLC35E3,
UBE2W, MOV10, LZTS3, ARHGAP18, LRP10, ARL15, SPRYD4, PAK2, STXBP1, FCER2, CLNS1A, U2AF2, PTTG1, TMEM230, EIF4EBP1, LEPROTL1, GSPT1, VLDLR, ZNF425, TOP3B, NAB1, PPP1R14B, MKNK2, ADI1, DNMT3A,
CFAP69, H2BC21, KLHDC8B, RNF169, HYPK, FTCDNL1, CCDC57, DZIP3, NT5DC3, ENTR1, HTT, SLC35B1, MRPL2, SPIB, ZKSCAN5, SCAMP3, ATP6AP1L, PTCH1, PTOV1, HGFAC, SOCS2, NCOA2, MAP4K2, USP27X, BORCS8,
SEPTIN5, FER, R3HDM1, CDC42EP4, SNX33, CCDC85C, CCS, LPCAT1, SLC71A1, ZNF814, IL6ST, MRPS18B, LETM1, SEC61B, GTF2H1, NINJ1, COX17, RBCK1, MYBL2, MAT2B, AGPAT2, MAPRE2, RGMB, AZIN1, RNMT,
SAMD4A, FCHSD1, ZNF280C, LOXL4, CDIN1, SIPA1L1, POLH, RBM23, SEPTIN2, FAM199X, DMAC2L, EDC4, JMJD4, PLK4, CTSS, RRM2B, CHCHD5, POLR1E, CDCA4, ECPAS, PDHX, NCAPH, LGMN, CNP, EOLA2,
NUTM1, PAQR4, BCL2L11, AQP11, BRD3, ABHD17B, C4orf36, FAF1, N4BP2, PIGN, RPS15A, PRPF31, NMI, LCMT2, SEC23IP, HMOX1, SRM, GPSM3, SLC22A23, GTPBP2, TUBE1, CKLF-CMTM1, SLC7A6, SLC36A4, KIAA0586,
ZNF525, RELT, NRM, ACAA1, ATXN2L, AP2A2, FAM135A, PTPDC1, ZNF79, PTRHD1, SYK, SCFD1, BANF1, METTL4, MCMDC2, REXO5, ERRFI1, AGBL3, YTHDF2, PTBP1, IL23A, PTPN11, REPS1, ITPKC, SLC1A4,
ANP32B, RFX5, TWF2, POLR3B, LYPD5, CA5B, HPDL, PPFIA4, C19orf44, DHX35, TULP4, PLXDC1, CPSF1, PDIA4, RETREG2, GIMAP2, FEM1A, XRCC3, ATL2, SDR39U1, NMT2, HPF1, ALKBH4, MVP, SLC27A1,
CAD, NCF2, INVS, IL18R1, ETV5, ATPAF2, SECISBP2, CARF, HSP90AA1, ALG9, MRPL47, GRK3, TECPR1, ICAM2, ETV2, MNS1, PLD6, GCA, ZNHIT6, PLAA, CDK5RAP3, AP3S2, COPRS, ARPC1B, PIK3R6,
MAD2L1, COMMD7, UTP18, SIRT2, HDGF, KDM5A, TFCP2, MIDN, EEF1AKMT4-ECE2, GARNL3, LSM1, PLEKHB2, THUMPD2, ALG12, STEEP1, MLXIP, MEX3A, GABPA, CRYL1, C1orf159, THAP10, TRRAP, TOLLIP, RPL29, SPACA9,
PHF20, STX1B, C2orf69, PTGS1, NSMCE3, C6orf47, MINPP1, PCDHGB6, ZNF91, ASB3, ST3GAL5, TRIP6, BTG2, TXNDC11, C2, UPF3A, SNURF, CDCA2, SNX17, SP4, ARRDC2, HOXA1, GRB7, PPOX, CCDC107,
GSN, TMEM37, SEC22A, TARS1, PNRC2, USP3, KIAA0753, GAD1, SNF8, SLC75A1, TBCCD1, HSD11B1L, WWP2, ITGAE, KATNIP, RAB21, ZMYM1, KIF2A, RNF185, SAV1, AFMID, SLC12A6, INSIG2, DUS2, ATP6V0A2,
IER3IP1, EML6, POLE3, ARL5B, ATAD3B, CXCL1, ZNF845, FAM90A1, SYAP1, CYB561D1, PBRM1, RITA1, SOCS4, KIF21A, RFC2, MRPL39, ILRUN, GPBP1, CRLF2, ZNHIT2, SFI1, PGP, NPPC, NONO, ECHDC2,
HEATR5A, CRTC2, TAF3, VPS4A, KNOP1, GNAS, CDC14A, VPS41, DNM1L, ZNF555, TTK, CSNK2A1, PROCA1, IER3, FLII, ATP5F1A, TTC23L, PELO, STRN, ZNF185, GAREM2, CARINH, ZFAND2B, DNAI1, ISG20L2,
HTATIP2, TEX30, ENC1, TIMM29, ACHE, PARP3, TSPAN15, ACCS, MPHOSPH9, TICAM2, KCTD3, SYT7, PPM1F, SLC12A2, GADD45B, DCAF7, TOMM5, CMSS1, STARD10, LAMTOR2, CSRNP2, APOBR, B3GALNT2, IL5, CIAO1,
RPP21, ST6GAL1, DCAF11, RIN3, CFAP68, STXBP5, TTLL12, CREB3L4, ZNF83, TMED10, UBL7, ZBED5, DGLUCY, ZNF140, SLC37A3, NECTIN1, PHF19, NME1, C4orf33, LMCD1, PRIMPOL, KDM1B, GEMIN4, FBXO8, GNB1,
IL1B, NDUFA6, ANKRD27, RAP1GDS1, DSTN, CFAP210, FANCC, TOMM20L, IPO11, DECR1, PIEZO1, RUVBL1, DHX30, RSPRY1, TMEM68, PPP1R37, PATL1, UROS, LTA4H, MFSD12, SNRPB, CHTF8, MAP4K4, THYN1, MARCHF8,
NUDCD3, GLUL, DCAF13, SYP, DTL, RARA, TRAK2, ING3, ATG14, HOOK2, ZNF688, TUBG2, DLEC1, NDUFS3, PSME3IP1, XPOT, ESPN, RMND1, ARRB2, GUCD1, PLEKHG7, PPM1G, PXMP2, RGS1, MT1X,
TSC22D1, G6PC3, PANK4, PCNT, SLC2A1, PAN2, CHDH, GTF2F1, EIF2S2, ZNF836, HNRNPU, LCA5, ITPRIPL2, MRPS23, MTDH, CFAP276, LNPEP, SLC35D4, SLC15A3, SNX24, SIK2, ANGEL1, TJP3, EIF3A, MMADHC,
PRPF3, ARHGDIB, NELFE, ACTR10, KLF16, MYD88, SMU1, VPS39, RER1, SLC60A1
